# ZNF98

Organism: Homo sapiens
Source: miEAA, miRTarBase mature

microRNAs (4):
- hsa-miR-92a-3p
- hsa-miR-32-5p
- hsa-miR-155-5p
- hsa-miR-92b-3p
